Organism: Homo sapiens
Source: Harmonizome dataset TargetScan Predicted Conserved microRNA Targets
Set type: microRNA
Association: target gene-microRNA associations predicted using conserved miRNA seed sequences
Measurement: association by computational motif search

Genes (133):
GFPT1, PRR14L, CSNK1E, ZNF652, RBM39, ARX, STMN2, TMEM132B, AP1G1, SLC2A1, GPR137, TAF8, PDGFRA, SLC2A4RG, IRF6, GLS2, ELAVL2, PKHD1L1, GRIK3, GMEB1, TENT5D, ZFAND3, CXCR5, PKIA, PPP2R2A,
SZRD1, EME1, CDIN1, C1QTNF7, TET3, IGFBP5, CERCAM, PIGA, GRK5, SFRP1, DRP2, CREB5, EFNA5, TLCD3A, KIAA0040, ZDHHC3, CASZ1, AFF2, CLDN10, TEX261, CREB3L1, PRELID1, HEG1, VAPA, SMIM8,
CLCF1, SCRT2, MOB3B, GDF6, SMIM17, HAND1, KDM7A, OSMR, TCF12, KDM6B, UBE2E2, TENT5C, LRTOMT, TBL1X, LARP4B, UBASH3B, MBD6, IDH1, FBXO21, CD22, ZNRF1, NKX3-2, TBKBP1, OLA1, PLEC,
NFIX, ANKRD23, WNK3, SRGAP2, GLG1, EPG5, LYPLA2, ABTB1, GOLGA1, IPPK, STX11, PTCHD1, PNPLA2, PHC2, EPN1, RAPGEFL1, GAREM1, RAB43, SHISA9, PPT2, AGAP2, NOVA1, SPOCK2, USP37, CD84,
TANC2, RNF222, ARRDC1, RNF121, MAF1, PHYHIP, TNPO1, XPO5, ARF3, TRA2B, PEAR1, HPN, DENND1B, ISY1-RAB43, TBC1D20, BEND3, CUX1, RIMKLA, BNC2, PITPNA, PGR, ARHGEF39, PHC3, SRGAP3, FBRSL1,
ZNF704, CNP, BCAT1, NACC2, FAIM2, KIAA1210, CTDSP2, VAX1

Set: hsa-miR-4758-5p
Link: http://www.targetscan.org/cgi-bin/targetscan/vert_70/targetscan.cgi?mirg=hsa-miR-4758-5p
